Organism: Homo sapiens
Source: miEAA, GO Annotations indirect mature

microRNAs (65):
- hsa-let-7b-5p
- hsa-let-7c-5p
- hsa-let-7g-5p
- hsa-miR-10b-5p
- hsa-miR-124-3p
- hsa-miR-125b-5p
- hsa-miR-126-3p
- hsa-miR-128-3p
- hsa-miR-132-3p
- hsa-miR-133b
- hsa-miR-135b-5p
- hsa-miR-138-5p
- hsa-miR-142-5p
- hsa-miR-155-3p
- hsa-miR-155-5p
- hsa-miR-16-5p
- hsa-miR-181a-5p
- hsa-miR-181b-5p
- hsa-miR-181c-5p
- hsa-miR-192-5p
- hsa-miR-199a-5p
- hsa-miR-199b-5p
- hsa-miR-200c-3p
- hsa-miR-204-5p
- hsa-miR-21-5p
- hsa-miR-214-3p
- hsa-miR-215-5p
- hsa-miR-216a-5p
- hsa-miR-217-5p
- hsa-miR-22-3p
- hsa-miR-221-3p
- hsa-miR-223-3p
- hsa-miR-23a-3p
- hsa-miR-23b-3p
- hsa-miR-24-3p
- hsa-miR-26b-5p
- hsa-miR-296-3p
- hsa-miR-29c-3p
- hsa-miR-320a-3p
- hsa-miR-331-3p
- hsa-miR-34a-3p
- hsa-miR-34a-5p
- hsa-miR-373-3p
- hsa-miR-423-5p
- hsa-miR-4474-5p
- hsa-miR-449a
- hsa-miR-449b-5p
- hsa-miR-455-3p
- hsa-miR-4668-5p
- hsa-miR-492
- hsa-miR-499a-3p
- hsa-miR-520c-3p
- hsa-miR-543
- hsa-miR-548ae-3p
- hsa-miR-548ah-3p
- hsa-miR-548aj-3p
- hsa-miR-548am-3p
- hsa-miR-548aq-3p
- hsa-miR-548at-5p
- hsa-miR-548j-3p
- hsa-miR-548x-3p
- hsa-miR-615-3p
- hsa-miR-7844-5p
- hsa-miR-9-5p
- hsa-miR-92a-3p

microRNA set: positive regulation of macrophage apoptotic process (GO:2000111)
